# STO1 (Sto1p)

Organism: Saccharomyces cerevisiae
Source: TFLink, small-scale evidence

Targets (19):
- ANB1 (translation elongation factor eIF-5A): array technology/partial DNA sequence identification by hybridization,northern blot [Yeastract]; PMID 11401714, 24170807, 16880382
- DAN1 (Dan1p): array technology/partial DNA sequence identification by hybridization,northern blot [Yeastract]; PMID 11401714, 23810556, 24170807
- FHN1 (Fhn1p): array technology/partial DNA sequence identification by hybridization,tag visualisation by enzyme assay [Yeastract]; PMID 24170807, 16880382, 26448198
- FLO11 (Flo11p): tag visualisation by enzyme assay [Yeastract]; PMID 23223039, 24170807
- FUS1 (Fus1p): tag visualisation by enzyme assay [Yeastract]; PMID 23872066, 24170807
- GAT2 (Gat2p): tag visualisation by enzyme assay [Yeastract]; PMID 23223039, 24170807
- HAP4 (transcription factor HAP4): array technology/partial DNA sequence identification by hybridization,tag visualisation by enzyme assay [Yeastract]; PMID 24170807, 23223039, 23810556, 16880382
- MGA1 (Mga1p): tag visualisation by enzyme assay [Yeastract]; PMID 23223039, 24170807
- MSN4 (stress-responsive transcriptional activator MSN4): array technology/partial DNA sequence identification by hybridization,tag visualisation by enzyme assay [Yeastract]; PMID 23223039, 23810556, 24170807
- NCE102 (Nce102p): array technology/partial DNA sequence identification by hybridization,tag visualisation by enzyme assay [Yeastract]; PMID 24170807, 23223039, 16880382
- NPR1 (serine/threonine protein kinase NPR1): tag visualisation by enzyme assay [Yeastract]; PMID 24170807, 26448198
- PRR2 (serine/threonine protein kinase PRR2): tag visualisation by enzyme assay [Yeastract]; PMID 23223039, 23872066, 24170807
- RHO3 (Rho family GTPase RHO3): tag visualisation by enzyme assay [Yeastract]; PMID 23223039, 24170807
- RHO5 (Rho family GTPase RHO5): tag visualisation by enzyme assay [Yeastract]; PMID 23223039, 24170807
- SCT1 (bifunctional glycerol-3-phosphate/glycerone-phosphate O-acyltransferase SCT1): tag visualisation by enzyme assay [Yeastract]; PMID 23223039, 24170807
- STO1 (Sto1p): array technology/partial DNA sequence identification by hybridization,tag visualisation by enzyme assay [Yeastract]; PMID 24170807, 23223039, 20385592, 16880382
- SUT1 (Sut1p): array technology/partial DNA sequence identification by hybridization,tag visualisation by enzyme assay [Yeastract]; PMID 24170807, 23223039, 20385592, 16880382
- UPC2 (Upc2p): array technology/partial DNA sequence identification by hybridization,tag visualisation by enzyme assay [Yeastract]; PMID 24170807, 16880382, 26448198
- YML083C (uncharacterized protein): northern blot [Yeastract]; PMID 24170807, 12673627
